Organism: Homo sapiens
Source: Orphanet rare diseases and associated genes

Associated genes (1):
- RTTN (rotatin): disease-causing germline mutation(s), PMID:26608784

Disease: Microcephalic cortical malformations-short stature due to RTTN deficiency
A rare, genetic, neurodevelopmental disorder with primordial microcephaly characterized by primary microcephaly, moderate to severe intellectual disability, and global developmental delay. Variable brain malformations are common ranging from simplified gyration, to cortical malformations such as pachygyria, polymicrogyria, reduced sulcation and midline defects. Craniofacial dysmorphism (e.g. sloping forehead, high and broad nasal bridge) are related to the primary microcephaly. Short stature is frequently observed, and may be severe.
Identifier: ORPHA:468631
Parent terms: is a Microcephalic primordial dwarfism
